Phenotype: Sterile abscess
Species: Homo sapiens
Database: Human Phenotype Ontology gene annotations
Description: An abscess not caused by infection with pyogenic bacteria. Operationally, a sterile abscess is inferred if investigations of an abscess fail to reveal evidence of pathogenic organisms.
Identifier: HP:0025616
Parent terms: is a Abscess

Genes with this phenotype in their diseases (5):
- DDR2 (discoidin domain receptor tyrosine kinase 2): warburg-cinotti syndrome (OMIM:618175, 1/6)
- MEFV (MEFV innate immunity regulator, pyrin): Sweet syndrome (ORPHA:3243, frequent)
- PSTPIP1 (proline-serine-threonine phosphatase interacting protein 1): pyogenic arthritis-pyoderma gangrenosum-acne syndrome (OMIM:604416)
- PTPN6 (protein tyrosine phosphatase non-receptor type 6): Sweet syndrome (ORPHA:3243, frequent)
- ZNF341 (zinc finger protein 341): hyper-IgE recurrent infection syndrome 3, autosomal recessive (OMIM:618282, 4/11)
